# purine nucleotide biosynthetic process

Organism: Mus musculus
Source: miEAA, miRPathDB GO Biological process mature

microRNAs (5):
mmu-miR-151-5p, mmu-miR-1936, mmu-miR-3074-2-3p, mmu-miR-5110, mmu-miR-697
